Set: MFAP5-mediated ovarian cancer cell motility and invasiveness Homo sapiens WP3301
Species: Homo sapiens
Database: Enrichr library WikiPathways 2016
Set type: genes taking part in a curated pathway
Resource: http://www.wikipathways.org/index.php/Download_Pathways

Genes (12):
CREB5, ITGAV, ITGB3, ITPR3, JUN, MAPK1, MFAP5, PLCG1, PRKCQ, PTK2, RYR3, TNNC1
